TG(20:4(8Z,11Z,14Z,17Z)/22:0/22:5(7Z,10Z,13Z,16Z,19Z))
Homo sapiens, Harmonizome dataset HMDB Metabolites of Enzymes

Link: http://www.hmdb.ca/metabolites/HMDB55563
Set type: metabolite
Association: protein-metabolite associations by manual literature curation
Measurement: association by literature curation

Genes (34):
- APOA1 (apolipoprotein A1)
- APOA4 (apolipoprotein A4)
- APOA5 (apolipoprotein A5)
- APOB (apolipoprotein B)
- APOC3 (apolipoprotein C3)
- APOE (apolipoprotein E)
- CD36 (CD36 molecule (CD36 blood group))
- CEL (carboxyl ester lipase)
- CES1 (carboxylesterase 1)
- CETP (cholesteryl ester transfer protein)
- CPT1A (carnitine palmitoyltransferase 1A)
- CPT1B (carnitine palmitoyltransferase 1B)
- CPT2 (carnitine palmitoyltransferase 2)
- DGAT1 (diacylglycerol O-acyltransferase 1)
- DGAT2 (diacylglycerol O-acyltransferase 2)
- LIPA (lipase A, lysosomal acid type)
- LIPC (lipase C, hepatic type)
- LIPE (lipase E, hormone sensitive type)
- LIPF (lipase F, gastric type)
- LIPG (lipase G, endothelial type)
- LPL (lipoprotein lipase)
- MGLL (monoglyceride lipase)
- MOGAT1 (monoacylglycerol O-acyltransferase 1)
- MOGAT2 (monoacylglycerol O-acyltransferase 2)
- MOGAT3 (monoacylglycerol O-acyltransferase 3)
- MTTP (microsomal triglyceride transfer protein)
- P4HB (prolyl 4-hydroxylase subunit beta)
- PLB1 (phospholipase B1)
- PNLIP (pancreatic lipase)
- PNLIPRP1 (pancreatic lipase related protein 1)
- PNLIPRP2 (pancreatic lipase related protein 2 (gene/pseudogene))
- PNPLA3 (patatin like domain 3, 1-acylglycerol-3-phosphate O-acyltransferase)
- PNPLA4 (patatin like domain 4, phospholipase and triacylglycerol lipase)
- SLC27A1 (solute carrier family 27 member 1)
